microRNA set: chemical synaptic transmission
Species: Homo sapiens
Database: miEAA, miRPathDB GO Biological process mature

microRNAs (4):
hsa-miR-128-1-5p, hsa-miR-143-3p, hsa-miR-451a, hsa-miR-6818-5p
